# toll-like receptor signaling pathway (GO:0002224)

Organism: Mus musculus
Source: miEAA, GO Annotations indirect mature

microRNAs (52):
- mmu-miR-669f-3p
- mmu-miR-871-5p
- mmu-miR-134-5p
- mmu-miR-466m-3p
- mmu-miR-541-5p
- mmu-miR-466a-5p
- mmu-miR-466o-3p
- mmu-miR-5627-5p
- mmu-miR-425-5p
- mmu-miR-3097-5p
- mmu-miR-466d-3p
- mmu-miR-3065-5p
- mmu-miR-466d-5p
- mmu-miR-15a-5p
- mmu-miR-9-5p
- mmu-miR-362-3p
- mmu-miR-1198-5p
- mmu-miR-669c-3p
- mmu-miR-7b-5p
- mmu-miR-182-5p
- mmu-miR-203-3p
- mmu-miR-466q
- mmu-miR-467g
- mmu-miR-466n-3p
- mmu-miR-1187
- mmu-miR-466e-5p
- mmu-miR-466k
- mmu-miR-511-3p
- mmu-miR-7017-5p
- mmu-miR-669m-3p
- mmu-miR-466l-5p
- mmu-miR-467f
- mmu-miR-30e-5p
- mmu-miR-1b-5p
- mmu-miR-301b-3p
- mmu-miR-340-5p
- mmu-miR-466i-5p
- mmu-miR-3082-5p
- mmu-miR-466p-3p
- mmu-miR-27a-3p
- mmu-miR-466a-3p
- mmu-miR-466b-3p
- mmu-miR-466f-3p
- mmu-miR-466e-3p
- mmu-miR-34b-5p
- mmu-miR-466p-5p
- mmu-let-7e-5p
- mmu-miR-329-3p
- mmu-miR-124-3p
- mmu-miR-466c-3p
- mmu-miR-376b-3p
- mmu-miR-297b-3p
